Disease: atrichia with papular lesions
Species: Drosophila melanogaster
Database: Alliance of Genome Resources disease annotations
Description: An alopecia characterized by irreversible hair loss during the neonatal period on all hear-bearing areas of the body followed by development of papular lesions all over the body that has material basis in mutations in the HR gene on chromosome 8p21.3.
Identifier: DOID:0060689
Synonyms: APL; papular atrichia
Parent terms: is a autosomal recessive disease; is a vesiculobullous skin disease; is a alopecia
Evidence codes: IEA electronic annotation

Associated genes (3):
- Kdm3 (Lysine demethylase 3): implicated via orthology, IEA based on HR (Hsa), Hr (Mmu)
- Odc1 (Ornithine decarboxylase 1): implicated via orthology, IEA based on Odc1 (Mmu)
- Odc2 (Ornithine decarboxylase 2): implicated via orthology, IEA based on Odc1 (Mmu)
